cellular response to estradiol stimulus
Homo sapiens, miEAA, miRPathDB GO Biological process mature

microRNAs (10):
hsa-miR-133b hsa-miR-146a-5p hsa-miR-146b-5p hsa-miR-153-3p hsa-miR-19a-3p hsa-miR-214-3p hsa-miR-27a-5p hsa-miR-29b-3p hsa-miR-425-3p hsa-miR-503-3p
